Organism: Homo sapiens
Source: Probes & Drugs

Targets (7):
- GRIN2D (glutamate ionotropic receptor NMDA type subunit 2D): biochemical pActivity 8.22
- GRIN3A (glutamate ionotropic receptor NMDA type subunit 3A): biochemical pActivity 8.22
- GRIN2A (glutamate ionotropic receptor NMDA type subunit 2A): biochemical pActivity 8.22
- GRIN1 (glutamate ionotropic receptor NMDA type subunit 1): antagonist; biochemical pActivity 8.31; cellular pActivity 7.78; drug target
- GRIN2C (glutamate ionotropic receptor NMDA type subunit 2C): biochemical pActivity 8.22
- GRIN3B (glutamate ionotropic receptor NMDA type subunit 3B): biochemical pActivity 8.22
- GRIN2B (glutamate ionotropic receptor NMDA type subunit 2B): antagonist; biochemical pActivity 8.31; cellular pActivity 7.78; drug target

Compound: Radiprodil
